Curated Gene Ontology annotations of one organism
Evidence codes: ISS sequence or structural similarity

mitochondrial inner membrane (cellular component, GO:0005743)
- MT-CYB (Cytochrome b): located in, ISS

Organism: Marmota vancouverensis
